Organism: Mus musculus
Source: Enrichr library MGI Mammalian Phenotype Level 4 2024
Set type: genes associated with a phenotype
Resource: http://www.informatics.jax.org/

Genes (34):
Ptprc, Cd79a, Nfkb1, Ikzf1, Fgfr4, Prkcb, Arid3a, Spi1, Arhgap17, Blnk, Cr2, Dapp1, Sema4d, Nedd9, Klhl14, Pik3cd, Plcg2, Plcl2, Themis, Cdh17, Hax1, Tlr8, Il6st, Sfn, Pnp,
Cd79b, Pik3r1, Cd81, Atp11c, Prkdc, Rac2, Zeb1, Dock2, Bach2

Gene list: Decreased B-1a Cell Number MP:0008168
